positive regulation of brown fat cell differentiation
Xenopus laevis, Gene Ontology annotations

Any process that increases the rate, frequency, or extent of brown fat cell differentiation. Brown fat cell differentiation is the process in which a relatively unspecialized cell acquires specialized features of a brown adipocyte, an animal connective tissue cell involved in adaptive thermogenesis. Brown adipocytes contain multiple small droplets of triglycerides and a high number of mitochondria.

Identifier: GO:0090336
Parent terms: is a positive regulation of fat cell differentiation; is a regulation of brown fat cell differentiation
Regulates: positively regulates brown fat cell differentiation
Aspect: biological process
Evidence codes: ISS sequence or structural similarity

Genes annotated directly (1):
- metrnl.L (meteorin, glial cell differentiation regulator-like L homeolog): acts upstream of or within, ISS
